# regulation of cytoplasmic translational fidelity

Organism: Mus musculus
Source: Gene Ontology annotations
Aspect: biological process
Evidence codes: IMP mutant phenotype

Any process that modulates the ability of the cytoplasmic translational apparatus to interpret the genetic code.

Genes annotated directly (1):
- Aars1 (alanyl-tRNA synthetase 1): involved in, IMP PMID:25422440

Identifier: GO:0140018
Parent terms: is a regulation of translational fidelity; is a regulation of cytoplasmic translational elongation
